Organism: Homo sapiens
Source: ChEA3 tissue library, breast
Content: genes co-expressed with the factor in samples of this tissue

Co-expressed genes (300):
IGLV1-62, AP000275.64, RP4-668E10.3, RP11-737G21.1, OR8V1P, HNRNPDP2, CTB-23I7.2, RP11-45D17.1, RP1-20I3.3, RP11-145O15.2, S100A7P3, IFNA8, TRBV1, LPCAT2BP, MRPS10P2, IFNA14, AC006116.13, CTD-2110K23.1, FCF1P8, RPL23AP56, LRIT1, AC125238.3, RP11-184B22.2, SDCBPP2, NRBF2P3,
MTCO1P19, RP11-1058G23.1, MTND3P8, PTGES3P4, RP11-350E12.6, RP11-170L9.1, AC005041.11, OR10AG1, TRBV6-7, RP11-182I10.2, GEMIN2P2, ANKRD26P2, RP11-347H15.3, AP000860.2, RP11-1018J11.1, MRPL3P1, RP3-418A9.3, CTC-260E6.12, MTND4P31, KATNBL1P3, GPR55, DCSTAMP, PADI4, BUD13P1, RP11-131K17.1,
ACCSL, OR7E55P, RPL5P20, GP5, TATDN2P1, CELA3A, EFCAB13, HSD17B7P1, LOXHD1, PPBP, C2orf78, PIP4K2A, RP4-801G22.2, MMRN1, CXorf66, VN1R4, MPL, THAP12P4, GCSHP2, F13A1, RP3-370M22.8, CCT8P1, DAMA-236L13.19, CD226, RP1-49C23.1,
RPL21P50, GET1, RPL31P33, COX7A2P1, MORC1, CDX4, SEPTIN14P1, GSTA6P, RP6-127F18.2, SELP, OSTCP5, MRPS15P1, NAT8B, RP13-177J6.4, LY6G6E, EFHC2, RPL9P33, CMTM2, FAXDC2, AC079741.2, RNF212B, ATP5PBP3, NF1P5, XXBAC-BPG32J3.20, TP53TG3D,
ALOX12, DUXAP6, GCSAML, NCBP2L, KIF28P, ELOVL7, PTGDR, TREML1, LY6G6D, GLOD5, MPIG6B, EEF1A1P37, RP11-511I11.2, GUCY1B1, LY6G6F, PGBD4P1, SCGB1C1, TNFSF4, RPL21P108, CFAP161, TUBB1, CLEC1B, ARMC3, MCEMP1, SLFN14,
SAXO6, SH3BGRL2, LIMS1, AC090453.1, CMTM5, ARL4AP2, TRPC2, H1-6, KLHL6, SPX, NIFKP3, TBXAS1, CTD-2045M21.1, PTGS1, RRM2P3, NPPA, MAP3K7CL, RP5-1055C14.6, CGRRF1, RP11-69M1.4, NCOA4, TRIM10, TM6SF1, FAM30B, AC073063.10,
TREML4, AC006116.27, VTI1BP3, BEND2, TRIM40, DDX11L9, SNAP23, RP11-754I20.1, RP11-142C4.5, P2RY12, CAVIN2, GFI1B, GP1BA, CDH20, RP11-204E4.4, TRIM26BP, HTR2A, UIMC1, OR2W3, BANK1, SCGB1C2, HTATSF1P2, RP11-412B14.2, PKHD1L1, RP11-744O11.2,
FAM47A, GP6, DYNLT5, HSPB3, WHAMMP2, MFSD2B, MARCHF2, HBQ1, LSMEM1, IGKV1D-22, DDX11L2, SNCA, NIPSNAP3B, MESTP4, RP11-1E11.1, DAPP1, RP11-1148O4.1, FKBP1B, RP5-1173I20.1, LGALSL, ICAM2, OR2L13, CST7, ABCC4, RP11-386B13.1,
AL078584.1, TRIM58, PLEK, CABP5, CPNE5, BIN2, MEIS1, ASS1P1, MTND3P10, IL7, SEC14L5, PRUNE1, TUBB8P2, RP11-578F21.9, CLEC12A, ZMYND12, GAS2, DNM3, LIPC, M1AP, PRKCQ, EGF, ENTHD1, RPL37AP1, YPEL5,
PARVB, CCDC28A-AS1, EFHB, HACD4, RP11-630D6.1, RP3-329A5.1, TTC33, TRBV28, ACRBP, CD244, MFAP3L, P2RY1, TSPAN33, GGTA1P, RCHY1, P2RX1, RHOBTB1, AL590762.11, RP11-15E1.6, RAB37, XK, BLOC1S5, OSBPL9P1, RSU1, RPS5P7,
CRYL1, TLK1, RP11-1180F24.1, TAL1, GATA1, KIF2A, UNGP3, AC093616.4, IFNW1, TSPAN2, RP11-1217F2.22, TLR5, GNAZ, MYCT1, CTSLP1, ZGLP1, PLA2G12A, CXCR2P1, GLYATL1P1, PATL2, BTF3P12, PTP4A2P2, MPP1, NFE2, SCFD2,
PTCRA, RSPH14, NT5M, SUSD1, NUP62CL, GLYATL1P2, RPL21P136, ANKRD55, ZNF271P, C2orf68, QTMAN, ADGRE1, LEPROT, SSX2IP, CNN2P2, GPA33, TRAPPC3L, CENPUP1, RP1-121G13.3, CDC14B, FYB1, EIF3KP3, AC006987.6, RGS6, ZNF542P

Transcription factor: ZNF705E (zinc finger protein 705E, pseudogene)
